Gene list: Eastern equine encephalitis virus excised_polyprotein 1..743
Species: Homo sapiens
Database: Enrichr library Virus-Host PPI P-HIPSTer 2020
Set type: human proteins that interact, or are predicted to interact, with a virus or viral protein
Resource: http://phipster.org/

Genes (35):
EP300, ATM, YWHAH, VCAM1, TUBB, YWHAG, VHL, ITGA4, YWHAB, CD8A, VARS1, HSPA4, YWHAZ, ESR1, TERF2, SRC, LILRB1, STAT1, STAT3, ELAVL1, YWHAE, BAG3, YWHAQ, TAP2, TP53,
GRB2, EGFR, TERF1, ARHGEF4, RAD23B, RANBP9, CTNNB1, CUL3, BRCA1, SFN
